Organism: Sus scrofa
Source: Gene Ontology annotations
Aspect: biological process
Evidence codes: IEA electronic annotation

Genes annotated directly (1):
- ASCL1 (achaete-scute family bHLH transcription factor 1): involved in, IEA

GO term: noradrenergic neuron fate commitment
The process in which the developmental fate of a cell becomes restricted such that it will develop into a noradrenergic neuron.
Identifier: GO:0003359
Synonyms: norepinephrine secreting neuron fate commitment
Parent terms: is a neuron fate commitment; part of noradrenergic neuron differentiation
